# ablepharon macrostomia syndrome

Organism: Homo sapiens
Source: Rat Genome Database disease ontology annotations
Evidence codes: EXP inferred from experiment; IAGP association of genotype and phenotype

A syndrome characterized by ablepharon, macrostomia, abnormal external ears, syndactyly of the hands and feet, dry and coarse skin or redundant folds of skin, absent or sparse hair, genital malformations and developmental delay and that has material basis in heterozygous mutation in the TWIST2 gene on chromosome 2q37.

Genes annotated directly (1):
- TWIST2 (twist family bHLH transcription factor 2): EXP from CTD; IAGP from OMIM; IAGP from ClinVar PMID:20691403

Identifier: DOID:0060550
Synonyms: AMS
Parent terms: is a autosomal dominant disease; is a syndrome; is a Multiple Abnormalities; is a Macrostomia; is a Eye Abnormalities
